Organism: Homo sapiens
Source: ChEA3 tissue library, heart
Content: genes co-expressed with the factor in samples of this tissue

Co-expressed genes (300):
TP53BP1, NONO, CHD8, ZNF740, NFRKB, ZBTB5, CPSF6, MBTD1, EIF3L, POGK, ZNF496, ZMYM3, DNMT3A, EEF1G, WDR27, XPO7, IPO9, FUBP1, KDM1A, LPIN2, SNRNP200, MED12, CACHD1, TTI1, ASXL1,
RBFOX2, ACIN1, SF3B1, CKAP5, USP22, AMBRA1, ZNF334, CAMSAP1, WDR19, NINL, HDAC6, BTAF1, MSH6, HIP1, HNRNPR, TIA1, RRP1B, KCTD3, TP53BP2, XRCC5, ZNF146, ZBTB34, CDC23, IREB2, CTPS2,
DCAF7, TNKS2, CMTM4, TRIM24, CHD4, MSH2, S100PBP, ZNF197, EXOSC2, MEX3C, BRD8, GTF3C1, TARBP1, CTNND1, NUP205, ANAPC1, RBM12, CCDC14, TSPYL3, DHX9, YEATS2, PIP4K2B, CTNNB1, SMARCAD1, TCF12,
SUDS3, DDX50, RBBP4, BCL9, PLEKHH1, UNC5C, SRSF6, ZNF318, ZSCAN12, HNRNPC, KHDRBS1, SFPQ, CGNL1, TOMM20, RBBP8, ZBED4, SMC3, NFYA, LUC7L, PATZ1, ACACA, LMNB1, RPL10A, CBFA2T2, SIN3A,
NUP160, GSTCD, IGSF3, AMER1, PDCD11, PJA1, THOC1, NUP188, METTL9, IFT140, SCML2, ZIK1, VHL, ZNF329, RALGPS2, BLMH, U2SURP, FOCAD, LGR4, NUDT21, ZNF286A, CRACD, SIKE1, SS18, SPIN1,
ACVR1B, ZNF84, CRKL, ARHGAP32, TCF20, GDI2, PPP4R3A, ZNF627, HMGN1, SDK1, RBM23, TTC17, FLVCR1, MKS1, MEX3A, CAPRIN1, CEP57, ZNF606, PRPF8, OSBPL9, UBTD2, MAP2K4, ARHGAP42, EML4, IGF2BP2,
SLC25A13, TGIF2, TMPO, GMPS, EFTUD2, MSL1, PBX2, EWSR1, QARS, ZNF618, OTUD3, TENM4, ZNF138, PNMA8A, SSRP1, HNRNPH1, FAM171A1, ARHGAP19, ZSCAN29, TTLL4, NSD3, TOPBP1, LDAH, DUSP16, HS2ST1,
COL4A5, DDX42, ZNF207, HNRNPK, PPP4R1, HEATR6, LTA4H, ZNF74, DHX40, CCT2, TPR, IGDCC4, CCNJ, SUV39H2, RCOR1, DIDO1, CAD, KDM6A, POLR1B, PHF6, PPIL3, ZNF33B, CUL7, PFAS, WASF3,
TBC1D5, MATR3, PBX1, POLE, SUPT20H, KCTD15, MOV10, BUD13, CTTNBP2, DBF4B, RIMKLB, POLR2D, MAPK8, RAD54L2, IST1, ZSCAN25, TENM3, CPSF7, TTC12, FANCI, PMS1, POLR2B, WDR75, RPL6, SEPTIN8,
RPS8, BAZ1B, GGA2, WDR48, TNKS, MTF2, SUCO, NCBP1, PTPRD, DNAJC6, APAF1, CNOT6, ZKSCAN8, SFXN1, ZFP62, PLCG1, NDC1, NUP153, ZNF326, MACROH2A2, E2F5, PPWD1, TUT4, RP11-22B23.1, ATF7IP,
ZFYVE9, RSL1D1, SNX5, TEKT2, TTC28, MAGI3, MPHOSPH9, POLDIP3, CPSF1, MTMR4, DLG5, FRAS1, ZKSCAN5, MAP3K9, KIAA0753, ZNF776, DDX11, ZNF516, CCDC138, TDP1, GCN1, NISCH, XRCC6, THAP12, AGPAT4,
CCAR2, FREM1, ADGRL2, HNRNPLL, GEMIN4, SLC35E2B, ATXN7L3B, LDB1, CEP95, STK36, MIR1915HG, SCN11A, GEMIN5, NIPSNAP1, INTS6L, ZNF664, TFAM, CELF1, SYNGAP1, SMO, LRP6, HAUS1, CSTF1, MCM2, CCNT2

Transcription factor: SETDB1 (SET domain bifurcated histone lysine methyltransferase 1)
